negative regulation of glycolytic process (GO:0045820)
Rattus norvegicus, miEAA, GO Annotations indirect mature

microRNAs (4):
rno-miR-17-5p, rno-miR-98-5p, rno-miR-124-3p, rno-miR-27a-3p
